Organism: Dictyostelium discoideum
Source: Gene Ontology annotations
Aspect: biological process
Evidence codes: IBA biological aspect of ancestor; IEA electronic annotation; ISS sequence or structural similarity

Genes annotated directly (3):
- rpe (ribulose phosphate 3-epimerase): acts upstream of or within, ISS | involved in, IEA
- tkt-1 (hypothetical protein): acts upstream of or within, ISS | involved in, IBA
- tkt-2 (hypothetical protein): acts upstream of or within, ISS | involved in, IBA

Genes annotated directly: involved in, IEA (6):
- pgl (hypothetical protein)
- gnd (6-phosphogluconate dehydrogenase)
- tal (hypothetical protein)
- rpiA (ribose-5-phosphate isomerase)
- g6pd-1 (glucose 6-phosphate-1-dehydrogenase)
- g6pd-2 (glucose 6-phosphate-1-dehydrogenase)

GO term: pentose-phosphate shunt
The metabolic process in which glucose-6-phosphate is oxidized to form carbon dioxide (CO2) and ribulose 5-phosphate, coupled to reduction of NADP+ to NADPH; ribulose 5-P then enters a series of reactions that can yield biosynthetic precursors (ribose-5-phosphate and erythrose-4-phosphate) and glycolytic intermediates (fructose-6-phosphate and glyceraldehyde-3-phosphate).
Identifier: GO:0006098
Synonyms: hexose monophosphate pathway; pentose phosphate pathway; pentose phosphate shunt; pentose-phosphate pathway
Parent terms: is a NADPH regeneration; is a glucose 6-phosphate metabolic process
Child terms with annotated genes: pentose-phosphate shunt, oxidative branch (4); pentose-phosphate shunt, non-oxidative branch (3)
